autosomal dominant nonsyndromic deafness 82
Drosophila melanogaster, Alliance of Genome Resources disease annotations

An autosomal dominant nonsyndromic deafness characterized by onset of rapidly progressive bilateral sensorineural hearing loss usually early in the first decade that has material basis in heterozygous mutation in the ATP2B2 gene on chromosome 3p25.1.

Identifier: DOID:0070603
Synonyms: ATP2B2-RELATED PROGRESSIVE HEARING IMPAIRMENT; autosomal dominant deafness 82; DFNA82; HEARING LOSS, AUTOSOMAL DOMINANT 82
Parent terms: is a autosomal dominant nonsyndromic deafness
Evidence codes: IEA electronic annotation

Associated genes (1):
- PMCA (plasma membrane calcium ATPase): implicated via orthology, IEA based on ATP2B2 (Hsa)
